Intersex Conditions
Homo sapiens, Harmonizome dataset DisGeNET Gene-Disease Associations

Link: https://www.disgenet.org/browser/0/1/0/C2930618
Set type: disease
Association: gene-disease associations curated from genetic association studies
Measurement: genetic association by data aggregation from genome-wide association and other genetic association studies

Genes (9):
- AKR1C1 (aldo-keto reductase family 1 member C1)
- AKR1C2 (aldo-keto reductase family 1 member C2)
- AKR1C3 (aldo-keto reductase family 1 member C3)
- AMH (anti-Mullerian hormone)
- CST9 (cystatin 9)
- CST9L (cystatin 9 like)
- HSD17B3 (hydroxysteroid 17-beta dehydrogenase 3)
- LHCGR (luteinizing hormone/choriogonadotropin receptor)
- SRY (sex determining region Y)
